Organism: Drosophila melanogaster
Source: Alliance of Genome Resources curated wild-type expression

Genes expressed here (1):
- mir-124 (mir-124 stem loop): (embryonic stage 14, in situ reporter) PMID:22347817

Structure: embryonic midline glioblast
Glioblast of the embryo that produces midline glial cells. There are 2-3 of these per segment at gastrulation and they divide symmetrically (Jacobs, 2000).
Identifier: FBbt:00007052
Synonyms: midline glia progenitor cell; ventral midline glioblast
Parent terms: is a embryonic glioblast; is a somatic cell of ectoderm; part of mesectoderm
